Organism: Homo sapiens
Source: DisGeNET, all sources
Class: Disease or Syndrome

Score 0.3 or more (8):
- IFNG (interferon gamma)
- IL10 (interleukin 10)
- TNF (tumor necrosis factor)
- IL4 (interleukin 4)
- IL1B (interleukin 1 beta)
- CCL2 (C-C motif chemokine ligand 2)
- CXCL8 (C-X-C motif chemokine ligand 8)
- MMP2 (matrix metallopeptidase 2)

Score below 0.1, mostly text-mined (94):
- SLC11A1 (solute carrier family 11 member 1)
- IL17A (interleukin 17A)
- MT-CYB (mitochondrially encoded cytochrome b)
- TLR2 (toll like receptor 2)
- TLR4 (toll like receptor 4)
- HSPA4 (heat shock protein family A (Hsp70) member 4)
- NLRP3 (NLR family pyrin domain containing 3)
- IL4R (interleukin 4 receptor)
- CXCL10 (C-X-C motif chemokine ligand 10)
- NOS2 (nitric oxide synthase 2)
- PRDX2 (peroxiredoxin 2)
- TGFB1 (transforming growth factor beta 1)
- LMLN (leishmanolysin like peptidase)
- CD1A (CD1a molecule)
- FLI1 (Fli-1 proto-oncogene, ETS transcription factor)
- G6PD (glucose-6-phosphate dehydrogenase)
- IL13 (interleukin 13)
- P2RX7 (purinergic receptor P2X 7)
- FOXP3 (forkhead box P3)
- FAM20C (FAM20C golgi associated secretory pathway kinase)
- AADAC (arylacetamide deacetylase)
- ABCA3 (ATP binding cassette subfamily A member 3)
- ALB (albumin)
- ANXA1 (annexin A1)
- FAS (Fas cell surface death receptor)
- FASLG (Fas ligand)
- ARG1 (arginase 1)
- ATF4 (activating transcription factor 4)
- BID (BH3 interacting domain death agonist)
- CD40 (CD40 molecule)
- CD40LG (CD40 ligand)
- CEACAM8 (CEA cell adhesion molecule 8)
- CCR5 (C-C motif chemokine receptor 5)
- COL1A1 (collagen type I alpha 1 chain)
- CPB1 (carboxypeptidase B1)
- CRP (C-reactive protein)
- CSF2 (colony stimulating factor 2)
- DNAH8 (dynein axonemal heavy chain 8)
- DPAGT1 (dolichyl-phosphate N-acetylglucosaminephosphotransferase 1)
- EGF (epidermal growth factor)
- F12 (coagulation factor XII)
- FCGR1A (Fc gamma receptor Ia)
- FCGR1BP (Fc gamma receptor Ib, pseudogene)
- FCN2 (ficolin 2)
- FDPS (farnesyl diphosphate synthase)
- FH (fumarate hydratase)
- CXCL3 (C-X-C motif chemokine ligand 3)
- GZMB (granzyme B)
- H1-0 (H1.0 linker histone)
- HIF1A (hypoxia inducible factor 1 subunit alpha)
- HPGD (15-hydroxyprostaglandin dehydrogenase)
- IFNA1 (interferon alpha 1)
- IFNA13 (interferon alpha 13)
- IL1A (interleukin 1 alpha)
- IL1RN (interleukin 1 receptor antagonist)
- IL2 (interleukin 2)
- IL2RA (interleukin 2 receptor subunit alpha)
- CXCR1 (C-X-C motif chemokine receptor 1)
- IL11 (interleukin 11)
- IL15 (interleukin 15)
- JAK3 (Janus kinase 3)
- LAMP1 (lysosome associated membrane protein 1)
- LSAMP (limbic system associated membrane protein)
- MBL2 (mannose binding lectin 2)
- CXCL9 (C-X-C motif chemokine ligand 9)
- NFE2L2 (NFE2 like bZIP transcription factor 2)
- PNP (purine nucleoside phosphorylase)
- PGD (phosphogluconate dehydrogenase)
- PSMB6 (proteasome 20S subunit beta 6)
- CCL3 (C-C motif chemokine ligand 3)
- CCL11 (C-C motif chemokine ligand 11)
- CXCL5 (C-X-C motif chemokine ligand 5)
- FBXW4 (F-box and WD repeat domain containing 4)
- SLC5A1 (solute carrier family 5 member 1)
- TP53 (tumor protein p53)
- YY1 (YY1 transcription factor)
- IER3 (immediate early response 3)
- AIM2 (absent in melanoma 2)
- NT5C2 (5'-nucleotidase, cytosolic II)
- PHGDH (phosphoglycerate dehydrogenase)
- LAMP3 (lysosome associated membrane protein 3)
- DLL1 (delta like canonical Notch ligand 1)
- MBL3P (mannose-binding lectin family member 3, pseudogene)
- IL23A (interleukin 23 subunit alpha)
- TLR9 (toll like receptor 9)
- TOLLIP (toll interacting protein)
- FBLIM1 (filamin binding LIM protein 1)
- GOPC (golgi associated PDZ and coiled-coil motif containing)
- CLEC7A (C-type lectin domain containing 7A)
- NLRP10 (NLR family pyrin domain containing 10)
- CLEC4D (C-type lectin domain family 4 member D)
- MIR140 (microRNA 140)
- MIR361 (microRNA 361)
- MYMX (myomixer, myoblast fusion factor)

Disease: Leishmaniasis, Cutaneous
UMLS: C0023283
